regulation of insulin receptor signaling pathway
Sus scrofa, Gene Ontology annotations

Any process that modulates the frequency, rate or extent of insulin receptor signaling.

Identifier: GO:0046626
Synonyms: regulation of insulin receptor signalling pathway
Parent terms: is a regulation of signal transduction
Regulates: regulates insulin receptor signaling pathway
Child terms with annotated genes: negative regulation of insulin receptor signaling pathway (22); positive regulation of insulin receptor signaling pathway (10)
Aspect: biological process
Evidence codes: IEA electronic annotation

Genes annotated directly: involved in, IEA (6):
FUT7, MZB1, OGT, RARRES2, SESN3, VWA2

Further genes annotated to more specific terms (32):
- BLVRB (biliverdin reductase B)
- C1QTNF12 (C1q and TNF related 12)
- CTSD (cathepsin D)
- CUL7 (cullin 7)
- ENPP1 (ectonucleotide pyrophosphatase/phosphodiesterase 1)
- ERFE (erythroferrone)
- FBXW8 (F-box and WD repeat domain containing 8)
- GRB10 (growth factor receptor bound protein 10)
- GRB14 (growth factor receptor bound protein 14)
- GSK3A (glycogen synthase kinase 3 alpha)
- IGF2 (insulin like growth factor 2)
- INPP5K (inositol polyphosphate-5-phosphatase K)
- INS (insulin)
- IRS1 (insulin receptor substrate 1)
- KANK1 (KN motif and ankyrin repeat domains 1)
- LEP (leptin)
- MSTN (myostatin)
- NCK1 (NCK adaptor protein 1)
- NR1H4 (nuclear receptor subfamily 1 group H member 4)
- PID1 (phosphotyrosine interaction domain containing 1)
- PIP4K2A (phosphatidylinositol-5-phosphate 4-kinase type 2 alpha)
- PIP4K2B (phosphatidylinositol-5-phosphate 4-kinase type 2 beta)
- PIP4K2C (phosphatidylinositol-5-phosphate 4-kinase type 2 gamma)
- PRKCQ (protein kinase C theta)
- PTPN1 (protein tyrosine phosphatase non-receptor type 1)
- PTPN11 (protein tyrosine phosphatase non-receptor type 11)
- RBX1 (ring-box 1)
- RPS6KB1 (ribosomal protein S6 kinase B1)
- SLC27A4 (solute carrier family 27 member 4)
- TNS2 (tensin 2)
- UCN2 (urocortin 2)
- ZBTB7B (zinc finger and BTB domain containing 7B)
